Gene list: fludrocortisone CTD 00005975
Species: Homo sapiens
Database: Enrichr library DSigDB
Set type: genes related to a drug: targets, kinase assay hits, perturbation signatures and literature links
Resource: http://tanlab.ucdenver.edu/DSigDB/DSigDBv1.0/

Genes (11):
- TDP1 (tyrosyl-DNA phosphodiesterase 1)
- CCL3 (C-C motif chemokine ligand 3)
- VEGFA (vascular endothelial growth factor A)
- NR3C1 (nuclear receptor subfamily 3 group C member 1)
- CCL4 (C-C motif chemokine ligand 4)
- KLK3 (kallikrein related peptidase 3)
- POMC (proopiomelanocortin)
- CCL2 (C-C motif chemokine ligand 2)
- ESR1 (estrogen receptor 1)
- NR3C2 (nuclear receptor subfamily 3 group C member 2)
- AR (androgen receptor)
